Organism: Mus musculus
Source: MouseCyc, ConsensusPathDB

Genes (7):
- Fads2 (fatty acid desaturase 2)
- Fads3 (fatty acid desaturase 3)
- Cyb5a (cytochrome b5 type A (microsomal))
- Scd2 (stearoyl-Coenzyme A desaturase 2)
- Scd4 (stearoyl-coenzyme A desaturase 4)
- Scd1 (stearoyl-Coenzyme A desaturase 1)
- Fads1 (fatty acid desaturase 1)

Pathway: oleate biosynthesis II (animals)
